Organism: Mus musculus
Source: miEAA, GO Annotations indirect mature

microRNAs (5):
- mmu-miR-871-5p
- mmu-miR-709
- mmu-miR-1955-3p
- mmu-miR-409-3p
- mmu-miR-344f-3p

microRNA set: spermine metabolic process (GO:0008215)
